Gene list: PIP2(20:4(5Z,8Z,11Z,14Z)/18:1(11Z))
Species: Homo sapiens
Database: Harmonizome dataset HMDB Metabolites of Enzymes
Link: http://www.hmdb.ca/metabolites/HMDB10134
Set type: metabolite
Association: protein-metabolite associations by manual literature curation
Measurement: association by literature curation

Genes (80):
- ACAP1 (ArfGAP with coiled-coil, ankyrin repeat and PH domains 1)
- ASAP1 (ArfGAP with SH3 domain, ankyrin repeat and PH domain 1)
- ATP10A (ATPase phospholipid transporting 10A (putative))
- ATP10B (ATPase phospholipid transporting 10B (putative))
- ATP10D (ATPase phospholipid transporting 10D (putative))
- ATP11A (ATPase phospholipid transporting 11A)
- ATP11B (ATPase phospholipid transporting 11B (putative))
- ATP11C (ATPase phospholipid transporting 11C (ATP11C blood group))
- ATP8A1 (ATPase phospholipid transporting 8A1)
- ATP8A2 (ATPase phospholipid transporting 8A2)
- ATP8B1 (ATPase phospholipid transporting 8B1)
- ATP8B2 (ATPase phospholipid transporting 8B2)
- ATP8B3 (ATPase phospholipid transporting 8B3)
- ATP8B4 (ATPase phospholipid transporting 8B4 (putative))
- ATP9A (ATPase phospholipid transporting 9A)
- CAVIN2 (caveolae associated protein 2)
- INPP5D (inositol polyphosphate-5-phosphatase D)
- INPPL1 (inositol polyphosphate phosphatase like 1)
- PIGA (phosphatidylinositol glycan anchor biosynthesis class A)
- PIGB (phosphatidylinositol glycan anchor biosynthesis class B)
- PIGC (phosphatidylinositol glycan anchor biosynthesis class C)
- PIGF (phosphatidylinositol glycan anchor biosynthesis class F)
- PIGG (phosphatidylinositol glycan anchor biosynthesis class G (EMM blood group))
- PIGH (phosphatidylinositol glycan anchor biosynthesis class H)
- PIGL (phosphatidylinositol glycan anchor biosynthesis class L)
- PIGM (phosphatidylinositol glycan anchor biosynthesis class M)
- PIGN (phosphatidylinositol glycan anchor biosynthesis class N)
- PIGO (phosphatidylinositol glycan anchor biosynthesis class O)
- PIGQ (phosphatidylinositol glycan anchor biosynthesis class Q)
- PIGS (phosphatidylinositol glycan anchor biosynthesis class S)
- PIGT (phosphatidylinositol glycan anchor biosynthesis class T)
- PIGU (phosphatidylinositol glycan anchor biosynthesis class U)
- PIGV (phosphatidylinositol glycan anchor biosynthesis class V)
- PIGW (phosphatidylinositol glycan anchor biosynthesis class W)
- PIGX (phosphatidylinositol glycan anchor biosynthesis class X)
- PIGY (phosphatidylinositol glycan anchor biosynthesis class Y)
- PIGZ (phosphatidylinositol glycan anchor biosynthesis class Z (Gwada blood group))
- PIK3C3 (phosphatidylinositol 3-kinase catalytic subunit type 3)
- PIK3CA (phosphatidylinositol-4,5-bisphosphate 3-kinase catalytic subunit alpha)
- PIK3CB (phosphatidylinositol-4,5-bisphosphate 3-kinase catalytic subunit beta)
- PIK3CD (phosphatidylinositol-4,5-bisphosphate 3-kinase catalytic subunit delta)
- PIK3CG (phosphatidylinositol-4,5-bisphosphate 3-kinase catalytic subunit gamma)
- PIP4P1 (phosphatidylinositol-4,5-bisphosphate 4-phosphatase 1)
- PIP4P2 (phosphatidylinositol-4,5-bisphosphate 4-phosphatase 2)
- PISD (phosphatidylserine decarboxylase)
- PITPNA (phosphatidylinositol transfer protein alpha)
- PITPNB (phosphatidylinositol transfer protein beta)
- PITPNC1 (phosphatidylinositol transfer protein cytoplasmic 1)
- PITPNM1 (phosphatidylinositol transfer protein membrane associated 1)
- PITPNM2 (phosphatidylinositol transfer protein membrane associated 2)
- PITPNM3 (PITPNM family member 3)
- PLA1A (phospholipase A1 member A)
- PLCB1 (phospholipase C beta 1)
- PLCB2 (phospholipase C beta 2)
- PLCB3 (phospholipase C beta 3)
- PLCB4 (phospholipase C beta 4)
- PLCD1 (phospholipase C delta 1)
- PLCD3 (phospholipase C delta 3)
- PLCD4 (phospholipase C delta 4)
- PLCE1 (phospholipase C epsilon 1)
- PLCG1 (phospholipase C gamma 1)
- PLCG2 (phospholipase C gamma 2)
- PLCH1 (phospholipase C eta 1)
- PLCH2 (phospholipase C eta 2)
- PLCXD1 (phosphatidylinositol specific phospholipase C X domain containing 1)
- PLCXD2 (phosphatidylinositol specific phospholipase C X domain containing 2)
- PLCXD3 (phosphatidylinositol specific phospholipase C X domain containing 3)
- PLCZ1 (phospholipase C zeta 1)
- PLEKHA8 (pleckstrin homology domain containing A8)
- PLSCR1 (phospholipid scramblase 1)
- PLSCR2 (phospholipid scramblase 2)
- PLSCR3 (phospholipid scramblase 3)
- PLSCR4 (phospholipid scramblase 4)
- PLSCR5 (phospholipid scramblase family member 5)
- PLTP (phospholipid transfer protein)
- PREX1 (phosphatidylinositol-3,4,5-trisphosphate dependent Rac exchange factor 1)
- PTDSS1 (phosphatidylserine synthase 1)
- PTDSS2 (phosphatidylserine synthase 2)
- PTEN (phosphatase and tensin homolog)
- TPTE2 (transmembrane phosphoinositide 3-phosphatase and tensin homolog 2)
